Organism: Homo sapiens
Source: Harmonizome dataset GeneRIF Biological Term Annotations
Set type: biological term
Association: gene-biological term associations from literature-supported statements describing functions of genes
Measurement: association by literature curation

Genes (20):
- CKAP5 (cytoskeleton associated protein 5)
- KIF4A (kinesin family member 4A)
- CHEK1 (checkpoint kinase 1)
- KIF2C (kinesin family member 2C)
- CAMK2G (calcium/calmodulin dependent protein kinase II gamma)
- PAK1 (p21 (RAC1) activated kinase 1)
- KIF2B (kinesin family member 2B)
- KIF11 (kinesin family member 11)
- PSRC1 (proline and serine rich coiled-coil 1)
- PLK1 (polo like kinase 1)
- TTK (TTK protein kinase)
- CDK1 (cyclin dependent kinase 1)
- MTUS2 (microtubule associated scaffold protein 2)
- AURKA (aurora kinase A)
- KIF13A (kinesin family member 13A)
- PPP2R5E (protein phosphatase 2 regulatory subunit B'epsilon)
- AURKB (aurora kinase B)
- KIF2A (kinesin family member 2A)
- SGO2 (shugoshin 2)
- MAPRE1 (microtubule associated protein RP/EB family member 1)

Set: mcak
